Organism: Homo sapiens
Source: Harmonizome dataset HMDB Metabolites of Enzymes
Set type: metabolite
Association: protein-metabolite associations by manual literature curation
Measurement: association by literature curation

Genes (34):
APOA1 APOA4 APOA5 APOB APOC3 APOE CD36 CEL CES1 CETP CPT1A CPT1B CPT2 DGAT1 DGAT2 LIPA LIPC LIPE LIPF LIPG LPL MGLL MOGAT1 MOGAT2 MOGAT3
MTTP P4HB PLB1 PNLIP PNLIPRP1 PNLIPRP2 PNPLA3 PNPLA4 SLC27A1

Gene list: TG(22:2(13Z,16Z)/22:1(13Z)/22:4(7Z,10Z,13Z,16Z))
Link: http://www.hmdb.ca/metabolites/HMDB54472
